microRNA set: 7,12-Dimethylbenz(α)anthracene (DMBA)
Species: Mus musculus
Database: miEAA, SM2miR mature

microRNAs (3):
mmu-miR-146a-5p, mmu-miR-203-3p, mmu-miR-21a-5p
